# hematopoietic system disease

Organism: Xenopus tropicalis
Source: Alliance of Genome Resources disease annotations
Further genes annotated only to more specific terms: 991
Evidence codes: IEA electronic annotation

A disease of anatomical entity that has material basis in hematopoietic cells.

Associated genes (28):
- a4galt (alpha 1,4-galactosyltransferase (P blood group)): implicated via orthology, IEA based on A4GALT (Hsa)
- abo.2 (ABO, alpha 1-3-N-acetylgalactosaminyltransferase and alpha 1-3-galactosyltransferase gene 2): implicated via orthology, IEA based on ABO (Hsa)
- abo (ABO, alpha 1-3-N-acetylgalactosaminyltransferase and alpha 1-3-galactosyltransferase): implicated via orthology, IEA based on ABO (Hsa)
- LOC100491742 (histo-blood group ABO system transferase): implicated via orthology, IEA based on ABO (Hsa)
- mthfr (methylenetetrahydrofolate reductase (NAD(P)H)): implicated via orthology, IEA based on MTHFR (Hsa)
- LOC100490385 (glutathione S-transferase P 1): implicated via orthology, IEA based on GSTP1 (Hsa)
- LOC101734865 (histo-blood group ABO system transferase): implicated via orthology, IEA based on ABO (Hsa)
- muc1 (mucin 1, cell surface associated): marker via orthology, IEA based on MUC1 (Hsa)
- LOC116406760 (histo-blood group ABO system transferase-like): implicated via orthology, IEA based on ABO (Hsa)
- bcl2l1 (BCL2 like 1): marker via orthology, IEA based on BCL2L1 (Hsa)
- pklr (pyruvate kinase L/R): implicated via orthology, IEA based on PKLR (Hsa)
- xk (X-linked Kx blood group antigen, Kell and VPS13A binding protein): implicated via orthology, IEA based on XK (Hsa)
- b4galnt2 (beta-1,4-N-acetyl-galactosaminyl transferase 2): implicated via orthology, IEA based on B4GALNT2 (Hsa)
- cyb5b (cytochrome b5 type B (outer mitochondrial membrane)): implicated via orthology, IEA based on cytb-5.1 (Cel)
- abo.4 (ABO, alpha 1-3-N-acetylgalactosaminyltransferase and alpha 1-3-galactosyltransferase gene 4): implicated via orthology, IEA based on ABO (Hsa)
- LOC100491908 (histo-blood group ABO system transferase): implicated via orthology, IEA based on ABO (Hsa)
- LOC100491571 (histo-blood group ABO system transferase): implicated via orthology, IEA based on ABO (Hsa)
- etv6 (ETS variant transcription factor 6): implicated via orthology, IEA based on ETV6 (Hsa)
- pon2 (paraoxonase 2): implicated via orthology, IEA based on PON1 (Hsa)
- serpine1 (serpin peptidase inhibitor, clade E (nexin, plasminogen activator inhibitor type 1), member 1): implicated via orthology, IEA based on Serpine1 (Rno)
- cyb5a (cytochrome b5 type A (microsomal)): implicated via orthology, IEA based on cytb-5.1 (Cel)
- gstt1 (glutathione S-transferase theta 1): implicated via orthology, IEA based on GSTT1 (Hsa)
- gstm1 (glutathione S-transferase mu 1): implicated via orthology, IEA based on GSTM1 (Hsa)
- ugt1a1 (UDP glucuronosyltransferase 1 family, polypeptide A1): implicated via orthology, IEA based on UGT1A1 (Hsa)
- LOC116406461 (UDP-glucuronosyltransferase 1-1-like): implicated via orthology, IEA based on UGT1A1 (Hsa)
- vdr (vitamin D receptor): implicated via orthology, IEA based on vdra (Dre)
- LOC101730710 (glutathione S-transferase P 1): implicated via orthology, IEA based on GSTP1 (Hsa)
- LOC100492907 (histo-blood group ABO system transferase): implicated via orthology, IEA based on ABO (Hsa)

Identifier: DOID:74
Synonyms: Blood Disease; blood diseases; blood disorder; blood dyscrasia; disease of haematopoietic system; disease of hematopoietic system
Parent terms: is a disease of anatomical entity; is a Hemic and Lymphatic Diseases
Child terms with annotated genes: Kabuki syndrome (2); pancytopenia (5); blood coagulation disease (365); anemia (328); Rh isoimmunization (1); blood group incompatibility (1); bone marrow disease (349); blood protein disease (227); polycythemia (52); polyagglutination (1); Hematologic Neoplasms (568); acanthocytosis (1); leukocyte disease (303)
